Organism: Homo sapiens
Source: Harmonizome dataset CCLE Cell Line Proteomics
Set type: cell line
Association: gene-cell line associations by differential expression of genes across cell lines
Measurement: protein expression by mass spectrometry

Genes (335):
MLST8, GATA6, ZEB2, MB21D2, DAZAP1, ENOSF1, PPP1R12B, SLC35A1, TLK1, TOR1B, YTHDF2, EIF4EBP2, PLA2G4A, CTSK, RGS10, WDR48, TECPR1, SLC37A4, OTULINL, PDLIM3, NDUFAF1, ARHGAP35, EAPP, LRRC20, LAMTOR5,
CMIP, ARL13B, RRP7A, ZNF316, MPZL1, HGSNAT, PXK, RCSD1, MFGE8, PIAS2, EIF5, CA1, RFC2, CBX4, STARD3NL, TRPS1, FLVCR1, TBK1, EHMT1, KIF20B, FEM1B, SPRYD7, AGR3, DNAJB12, LAMB1,
ARHGAP27, SP2, BRK1, EHF, AHNAK, VPS37B, RBPMS2, SARDH, KIF20A, HMGN5, SEPTIN7, NT5DC1, MTHFS, YRDC, ZZEF1, IFT74, HP1BP3, BICRA, MVK, FSD1L, SIN3A, POLR3K, TSR3, TVP23C, SUPT7L,
OGA, TNRC18P2, LSM8, RAI14, AXL, PLEKHO2, NCOR2, GTPBP1, CDC42BPB, MICAL3, CBFB, PABIR1, CNIH4, SLC25A24, NDUFS6, EIF4G1, KIF16B, TDRD7, RNF138, MED8, RPL13, BRPF1, TRAF7, PNPLA4, KPNB1,
CCAR2, ETV3, SEC11C, DNAL1, ZNF592, NAA38, GSTT1, PIK3R3, WDR91, KRAS, TMCC1, TNIK, EEF1E1, DNAJC16, ATP6V1C1, CNTROB, WDFY1, FPGS, ANP32E, THBS3, OVCA2, FMR1, SLC38A12, RAB3A, NUDCD2,
SLC43A2, RRAGC, KIF13B, TRMT13, INCENP, PDLIM1, ADGRL2, WDR45B, CHEK2, HACL1, HGH1, DHX32, DAD1, MTSS1, CDC42SE2, SASH3, CNNM3, HNRNPAB, BICDL2, TSC22D4, EXOSC2, PITX1, PPIA, FRG1, UTP20,
H1-5, POP4, ZNF407, FXR1, PPIL2, TMEM147, HYOU1, SLTM, PRDX5, ANAPC4, CCDC120, ANLN, WDR74, LMO7, NELFCD, KMT2B, GLCCI1, DLGAP5, PIK3R1, TPP2, ZNF24, CFAP100, THOC6, PAPOLG, RAB1B,
SPECC1, CASP7, ASPH, HGFAC, C9orf78, CNNM2, ATP5MJ, PGAP1, DUSP23, PDXK, IQCB1, LAMTOR2, BTAF1, RCN2, BCCIP, EIF4A3, GAA, SLCO3A1, ALB, EPHA2, TRAPPC3, EIF3B, SDAD1, CREG1, MFN1,
FAM8A1, PHF23, ARGLU1, MAD2L1, TUBB1, IMPDH2, DNAJC3, RBM15B, CTPS2, DXO, MARS1, EXOSC5, HNRNPR, TMEM184B, FCSK, RPS17, EPB41, RPL7A, TASOR2, LRWD1, TMOD3, IMMT, FHIT, AARS2, BANP,
MRPS30, EIF2B2, MBLAC2, HLA-B, POGLUT1, PNKD, PDIA6, GEMIN7, WNT5A, ZKSCAN8, MTFR1L, ADCY5, PSMA3, GATB, PET100, VILL, MMAB, GFM2, SNRPF, PRPF18, HMGB1, PRKCG, ALCAM, NSDHL, PLEKHG2,
RBX1, PEX2, CCDC174, RHOT2, CCT7, C2CD5, DSG3, ZNF639, SLAIN2, NDRG3, DDX49, GOLGA4, OGT, NAT10, SMPDL3B, PLXNB1, CIAO2A, DGAT1, IFI16, SP4, EPPK1, CHCHD4, MBL2, RMP64, PAN2,
BOLA3, DEGS1, PEX6, AKNA, VKORC1, GSDME, SDF4, ETHE1, SRSF5, CDC40, GOLPH3L, KIAA1143, APOC3, MATR3, SHROOM3, ACADVL, BDH2, DGCR8, TAOK2, SPTBN2, KDM5C, CKAP2L, SNX33, UBE2G1, GRK2,
ATPAF1, NIP7, CCNC, PFDN1, DPH5, DHDDS, ARHGAP25, MAD2L2, CCT6A, PBXIP1, CLCN3, DHRS7B, GLMN, PDE12, ABR, NDUFV1, PACS1, ADD1, GNAQ, COX6B1, ECSIT, ZDHHC3, INSL3, LYSMD2, ECHDC1,
SSU72, DRG1, SHARPIN, ARFGEF2, RAVER2, SLC12A2, WBP4, MTCH1, MBD1, INTS13

Gene list: SW1990_PANCREAS
Pancreatic Adenocarcinoma cell line (Cancer Cell Line Encyclopedia)
Link: https://depmap.org/portal/cell_line/SW1990_PANCREAS
